Organism: Xenopus tropicalis
Source: Alliance of Genome Resources disease annotations
Evidence codes: IEA electronic annotation

Associated genes (4):
- atp2b1 (ATPase, Ca++ transporting, plasma membrane 1): implicated via orthology, IEA based on PMC1 (Sce)
- atp2b3 (ATPase, Ca++ transporting, plasma membrane 3): implicated via orthology, IEA based on PMC1 (Sce)
- atp2c1 (ATPase, Ca++ transporting, type 2C, member 1): implicated via orthology, IEA based on ATP2C1 (Hsa), Atp2c1 (Mmu), PMR1 (Sce)
- atp2c2 (ATPase, Ca++ transporting, type 2C, member 2): implicated via orthology, IEA based on PMR1 (Sce)

Disease: Hailey-Hailey disease
A pemphigus that is characterized by recurring blistering most commonly occurring in the folds of the skin, particularly the groin and axillary regions, and has material basis in mutations in the ATP2C1 gene that result in loss of adhesion within the skin. Other sites of the body, such as the neck, perianal, and submammary regions, may likewise be affected.
Identifier: DOID:0050429
Synonyms: ATP2C1-RELATED CONDITION; ATP2C1-RELATED DISORDERS; BCPM; benign chronic pemphigus; benign familial pemphigus; familial benign chronic pemphigus
Parent terms: is a autosomal dominant disease; is a Genetic Skin Diseases; is a pemphigus
